# cellular response to stress

Organism: Homo sapiens
Source: Harmonizome dataset GO Biological Process Annotations 2015
Set type: biological process

Any process that results in a change in state or activity of a cell (in terms of movement, secretion, enzyme production, gene expression, etc.) as a result of a stimulus indicating the organism is under stress. The stress is usually, but not necessarily, exogenous (e.g. temperature, humidity, ionizing radiation). (Gene Ontology, GO_0033554)

Genes (1219):
AARS1, AATF, ABL1, ABRAXAS1, ABRAXAS2, ACAA2, ACADVL, ACBD5, ACD, ACTL6A, ACTR5, ACTR8, ADAM8, ADD1, ADM, ADNP2, ADORA2B, ADPRS, AEN, AGAP3, AGT, AIF1, AIFM1, AKR1C3, AKT1,
AKT1S1, ALB, ALDH3B1, ALKBH1, ALKBH2, ALKBH3, ALKBH7, ALKBH8, ALOX15, ALYREF, AMFR, ANGPT4, ANKRD1, ANKRD2, ANKS4B, ANXA1, AOC1, AP5S1, AP5Z1, APBB1, APC, APEX1, APEX2, APLF, APOA1,
APOA5, APOD, APOE, APTX, AQP1, AQP2, ARFGAP1, ARG1, ARHGEF2, ARHGEF6, ARNT, ARPP21, ASF1A, ASH2L, ASNS, ASS1, ASTE1, ATAD5, ATF1, ATF2, ATF3, ATF4, ATF6, ATF6B, ATG10,
ATG12, ATG14, ATG2A, ATG2B, ATG4A, ATG4B, ATG4C, ATG4D, ATG5, ATG7, ATM, ATMIN, ATP23, ATP2A1, ATP2A2, ATP6V0D1, ATR, ATRIP, ATRX, ATXN3, ATXN3L, AVPR1A, AXL, BABAM1, BABAM2,
BACH1, BAD, BAG6, BAK1, BARD1, BATF, BAX, BAZ1B, BCCIP, BCL2, BCL2A1, BCL2L1, BCL2L10, BCL2L11, BCL2L2, BCL3, BCL6, BCLAF1, BECN1, BHLHA15, BID, BLM, BMAL1, BMP7, BMPR2,
BNIP3, BOK, BRCA1, BRCA2, BRCC3, BRD4, BRIP1, BRSK1, BRSK2, BTG2, BTK, C10orf90, CA2, CA9, CAB39, CADPS2, CALR, CAMK2A, CAMK2B, CAMK2D, CAMK2G, CAPN3, CARTPT, CASP12, CASP14,
CASP2, CASP3, CASP4, CASP9, CAV1, CCAR2, CCDC47, CCDC88C, CCL2, CCM2, CCNA2, CCNB1, CCND1, CCNG1, CCNH, CCNK, CCNO, CD36, CDC14B, CDC42EP5, CDC45, CDC5L, CDC7, CDCA5, CDIP1,
CDK1, CDK2, CDK5RAP3, CDK7, CDK9, CDKN1A, CDKN1B, CDKN2A, CDKN2AIP, CEBPB, CEP164, CEP63, CERT1, CETN1, CETN2, CHAC1, CHAF1A, CHAF1B, CHCHD6, CHD1L, CHD2, CHD6, CHEK1, CHEK2, CHL1,
CHRNA4, CIB1, CIDEB, CINP, CITED2, CLCA1, CLN3, CLOCK, CLPB, CLSPN, COMT, COP1, COQ7, CPEB1, CPEB2, CPEB4, CRADD, CREB1, CREB3L1, CREB3L2, CREB3L3, CREB3L4, CREBBP, CRHBP, CRIP1,
CRKL, CRY1, CRY2, CRYAB, CRYGD, CSNK1D, CSPG5, CTC1, CTDSP2, CTH, CTLA4, CTNNA1, CTSV, CUL2, CUL4A, CUL4B, CUL7, CXCL10, CXCL8, CXXC1, CYP1B1, DAB2IP, DAP, DCLRE1A, DCLRE1B,
DCLRE1C, DCTN1, DDB1, DDB2, DDIAS, DDIT3, DDIT4, DDRGK1, DDX1, DDX11, DDX3X, DERL1, DERL2, DERL3, DHRS2, DHX9, DMAP1, DNA2, DNAJA1, DNAJB1, DNAJB11, DNAJB9, DNAJC10, DNAJC15, DNAJC3,
DPEP1, DSC2, DTL, DTX3L, DUSP10, DUSP19, DUSP28, DUSP3, DUSP4, DUSP6, DUSP7, DUSP9, DYRK2, E2F1, E2F7, ECRG4, ECT2, EDEM1, EDN1, EEPD1, EGLN1, EGLN2, EGLN3, EGR1, EI24,
EID3, EIF2A, EIF2AK1, EIF2AK2, EIF2AK3, EIF2AK4, EIF2B1, EIF2B3, EIF2B4, EIF2B5, EIF2S1, ELAPOR1, ELK1, ELOB, ELOC, EME1, EME2, EMSY, ENDOV, EP300, EPAS1, EPC2, EPHA2, EPO, ERCC1,
ERCC2, ERCC3, ERCC4, ERCC5, ERCC6, ERCC6L2, ERCC8, ERN1, ERN2, ERO1A, ERP27, ERP44, ESCO2, ETS1, ETV5, EXO1, EXO5, EXTL3, EYA1, EYA2, EYA3, EYA4, EZH2, FAAP100, FAAP20,
FAAP24, FABP1, FADS1, FAM162A, FAN1, FANCA, FANCB, FANCC, FANCD2, FANCE, FANCF, FANCG, FANCI, FANCL, FANCM, FAS, FBXO22, FBXO31, FBXO45, FBXO6, FEN1, FER, FGF1, FKBP14, FKBP4,
FMN2, FNDC1, FNIP1, FNIP2, FOS, FOXA3, FOXM1, FOXN3, FOXO1, FOXO3, FOXO4, FXN, FZR1, G6PD, GABARAPL2, GADD45A, GAS2L1, GAS6, GATA6, GCK, GEN1, GFAP, GFPT1, GFRAL, GIGYF2,
GJB2, GLRX2, GLUL, GML, GNB1, GNGT1, GNL1, GOSR2, GPS1, GPS2, GPX1, GRB2, GSK3A, GSK3B, GTF2H1, GTF2H3, GTF2H4, GTF2H5, GTSE1, H2AC25, H2AX, HAS2, HDAC2, HDAC3, HDAC6,
HDGF, HELQ, HERC2, HERPUD1, HFE, HIC1, HIF1A, HIF1AN, HIF3A, HIGD1A, HIKESHI, HINFP, HIPK1, HIPK2, HLTF, HMGA1, HMGA2, HMGN1, HMOX1, HP1BP3, HRAS, HSBP1, HSF1, HSP90AA1, HSP90AB1,
HSP90B1, HSPA1L, HSPA5, HSPA6, HSPA8, HTRA2, HUS1, HUS1B, HUWE1, HYOU1, ICAM1, ID2, IER3, IFI16, IFNG, IGFBP1, IGHMBP2, IKBKE, IKBKG, IL18BP, IL1A, IL6, ILRUN, ING4, INHBB,
INIP, INO80, INO80B, INO80C, INO80D, INO80E, INSIG1, INSIG2, INTS3, INTS7, IRAK1, IRAK2, IRAK4, IREB2, IRF3, IRF7, ISL1, ITPR1, JAK2, JAM3, JMY, JUN, KASH5, KAT5, KAT6A,
KCNC2, KCND2, KCNK3, KDELR3, KDM2A, KDM6B, KIF22, KIN, KLF10, KLF2, KLF4, KLHDC3, KRT20, LCN2, LIG1, LIG3, LIG4, LMNA, LONP1, LRRK2, LYN, MACROD1, MACROD2, MAD2L2, MAEL,
MAP1LC3A, MAP1LC3B, MAP1LC3B2, MAP1LC3C, MAP2K1, MAP2K2, MAP2K3, MAP2K4, MAP2K5, MAP2K6, MAP2K7, MAP3K10, MAP3K11, MAP3K12, MAP3K13, MAP3K20, MAP3K5, MAP3K7, MAP4K2, MAP4K3, MAPK1, MAPK10, MAPK11, MAPK12, MAPK14,
MAPK3, MAPK7, MAPK8, MAPK8IP2, MAPK9, MAPKAPK2, MAPKAPK3, MAPKAPK5, MARF1, MASTL, MATN2, MAX, MBD4, MBTPS1, MBTPS2, MC1R, MCL1, MCM7, MCM8, MCM9, MCRS1, MCTS1, MDC1, MDM2, MDM4,
MEF2A, MEF2C, MEIOB, MEN1, MGARP, MGME1, MGMT, MGST1, MICA, MIF, MINK1, MLH1, MLH3, MLST8, MMP3, MMS19, MMS22L, MNAT1, MNDA, MOAP1, MORF4L1, MORF4L2, MPG, MPV17, MRE11,
MRPS11, MRPS26, MRPS35, MRPS9, MSH2, MSH3, MSH4, MSH5, MSH6, MT3, MTA1, MTOR, MTSS1, MUC1, MUM1, MUS81, MUTYH, MYBBP1A, MYC, MYDGF, MYH13, MYLK, MYO6, MYOCD, MYOD1,
MYOF, NABP1, NABP2, NBN, NBR1, NCK1, NCOA6, NDRG1, NEDD4, NEFL, NEIL1, NEIL2, NEIL3, NEK1, NEK11, NEK4, NEK6, NET1, NEXMIF, NFATC2, NFATC4, NFE2L1, NFE2L2, NFKBIA, NFRKB,
NHEJ1, NIBAN1, NIPBL, NKX3-1, NOD1, NOD2, NONO, NOTCH1, NOX1, NPAS2, NPEPPS, NPHS1, NPM1, NR4A2, NREP, NSMCE1, NSMCE2, NSMCE3, NSMCE4A, NTHL1, NUAK1, NUAK2, NUDT1, NUGGC, NUPR1,
OGG1, OMG, OPA1, OPRD1, OPRM1, OPTN, OS9, OSER1, OTUB1, OXR1, OXSR1, P4HB, PACRG, PALB2, PARG, PARK7, PARP1, PARP16, PARP2, PARP3, PARP4, PARP9, PARPBP, PAX2, PAXIP1,
PAXX, PCGF2, PCLAF, PCNA, PCSK9, PDCD6, PDIA2, PDIA3, PDIA4, PDIA5, PDIA6, PDILT, PDK2, PDK4, PEA15, PGAP2, PHF1, PHLDA3, PICK1, PIDD1, PIF1, PIK3C3, PIK3R1, PIK3R2, PIK3R4,
PINK1, PKD2, PLA2G6, PLA2R1, PLEKHA1, PLK1, PLK3, PLK5, PMAIP1, PML, PMS1, PMS2, PNKP, PNPT1, POLA1, POLB, POLD1, POLD2, POLD3, POLD4, POLE, POLE2, POLG2, POLH, POLI,
POLK, POLL, POLM, POLN, POLQ, POLR2A, POLR2B, POLR2C, POLR2D, POLR2E, POLR2F, POLR2G, POLR2H, POLR2I, POLR2J, POLR2K, POLR2L, PPARD, PPARG, PPARGC1A, PPARGC1B, PPIF, PPP1R15A, PPP2CB, PPP2R5B,
PPP2R5D, PPP5C, PRDX2, PRDX3, PRDX5, PREB, PRIMPOL, PRKAA1, PRKAA2, PRKCD, PRKCE, PRKD1, PRKDC, PRKN, PRKRA, PRMT6, PRPF19, PSEN1, PSMA1, PSMA2, PSMA3, PSMA4, PSMA5, PSMA6, PSMA7,
PSMA8, PSMB1, PSMB10, PSMB11, PSMB2, PSMB3, PSMB4, PSMB5, PSMB6, PSMB7, PSMB8, PSMB9, PSMC1, PSMC2, PSMC3, PSMC4, PSMC5, PSMC6, PSMD1, PSMD10, PSMD11, PSMD12, PSMD13, PSMD14, PSMD2,
PSMD3, PSMD4, PSMD5, PSMD6, PSMD7, PSMD8, PSMD9, PSME1, PSME2, PSME3, PSME4, PSMF1, PTGER4, PTGES3, PTGIS, PTGS2, PTPN1, PTPN11, PTPRK, PTTG1, PXN, PYCARD, PYCR1, RAD1, RAD17,
RAD18, RAD21, RAD21L1, RAD23A, RAD23B, RAD50, RAD51, RAD51AP1, RAD51B, RAD51C, RAD51D, RAD52, RAD54B, RAD54L, RAD9A, RAD9B, RALB, RB1CC1, RBBP5, RBBP7, RBBP8, RBM11, RBM4, RBX1, RCSD1,
RDM1, REC8, RECQL, RECQL4, RECQL5, RELA, RELB, REV1, REV3L, RFC1, RFC2, RFC3, RFC4, RFC5, RFWD3, RGCC, RGS14, RHBDD1, RHNO1, RHOB, RIF1, RIPK2, RNASE4, RNASEH2A, RNF121,
RNF168, RNF169, RNF175, RNF34, RNF8, ROMO1, ROR2, RORA, RPA1, RPA2, RPA3, RPA4, RPAIN, RPS27A, RPS27L, RPS3, RPS6KA1, RPS6KA2, RPS6KA3, RPS6KA5, RPS6KA6, RPTOR, RRAGA, RRAGB, RRAGC,
RRAGD, RRM2B, RRP8, RTEL1, RTN4RL1, RTN4RL2, RUVBL1, RUVBL2, S100B, SCAMP5, SCAP, SCARA5, SCN2A, SDF2L1, SEC31A, SEL1L, SELENOK, SELENOS, SEM1, SERP1, SERPINB6, SESN1, SETD2, SETD7, SETMAR,
SETX, SFN, SFPQ, SFR1, SFRP1, SFTPC, SGK1, SH2D3A, SH2D3C, SHC1, SHISA5, SHPRH, SIN3A, SIPA1, SIRT1, SIRT2, SIRT4, SLC11A2, SLC12A6, SLC25A24, SLC29A1, SLC2A1, SLC2A4, SLC30A9, SLC39A4,
SLC39A5, SLC52A3, SLC6A12, SLC9A1, SLU7, SLX4, SMARCA5, SMARCAL1, SMARCB1, SMC1A, SMC3, SMC5, SMC6, SMG1, SMUG1, SNCA, SNCG, SNW1, SOD2, SOX4, SP100, SPATA18, SPDYA, SPHK1, SPIDR,
SPRTN, SQSTM1, SRC, SREBF1, SREBF2, SRF, SRPRA, SRPRB, SRPX, SSR1, SSRP1, ST20, ST8SIA1, STAC, STAT6, STC1, STC2, STK11, STK39, STOML2, STRA13, STRADB, STUB1, STXBP4, SUMO1,
SUPT16H, SUSD6, SUV39H1, SUV39H2, SWI5, SWSAP1, SYF2, SYVN1, TAB1, TAB2, TAB3, TAF1, TAF9, TAOK1, TAOK2, TAOK3, TARDBP, TATDN2, TBL2, TBX2, TBX3, TCEA1, TCF7L2, TDG, TDP1,
TDP2, TENT4A, TERF2, TERF2IP, TERT, TFAP4, TFDP3, TFEC, TFPT, THBS1, THBS4, THOC1, TICRR, TIMELESS, TIPIN, TIPRL, TLK1, TLK2, TLN1, TMBIM6, TMEM109, TMEM161A, TMX1, TMX3, TMX4,
TNC, TNF, TNFAIP3, TNFRSF10B, TNFRSF19, TNFRSF1A, TNFRSF1B, TNP1, TNRC6A, TONSL, TOP2A, TOPBP1, TOPORS, TP53, TP53BP1, TP53INP1, TP63, TP73, TPM1, TPP1, TPR, TRAF2, TRAF6, TREX1, TREX2,
TRIAP1, TRIB1, TRIB3, TRIM28, TRIP12, TRIP13, TRPC6, TRPV4, TRRAP, TSPO, TSPYL2, TTC5, TWIST1, TXN2, TXNDC11, TXNDC2, TXNDC5, TXNDC8, TXNL1, UACA, UBA1, UBA5, UBA52, UBB, UBC,
UBE2A, UBE2B, UBE2D1, UBE2D2, UBE2D3, UBE2E2, UBE2K, UBE2N, UBE2NL, UBE2T, UBE2U, UBE2V2, UBE2W, UBQLN1, UBR5, UCHL5, UCN2, UCN3, UCP2, UFC1, UFL1, UFM1, UHRF1, UIMC1, ULK1,
ULK3, UNG, UPF1, UPP1, USP1, USP10, USP16, USP19, USP28, USP3, USP33, USP47, USP7, UVRAG, UVSSA, VAPB, VASN, VAV3, VCP, VEGFA, VHL, VKORC1L1, VRK2, WAC, WDFY3,
WDR33, WDR45, WDR45B, WDR48, WFS1, WIPI1, WIPI2, WNT1, WNT10B, WNT16, WNT2B, WNT4, WNT9B, WRN, XAB2, XBP1, XIAP, XPA, XPC, XRCC1, XRCC2, XRCC3, XRCC4, XRCC5, XRCC6,
XYLT1, YAP1, YBX3, YIF1A, YOD1, YWHAE, YY1, ZBTB17, ZBTB32, ZBTB4, ZBTB40, ZFYVE26, ZMAT3, ZNF277, ZNF385A, ZNF580, ZNF830, ZRANB3, ZSWIM7

Link: http://amigo.geneontology.org/amigo/term/GO:0033554
